Gene list: 500 genes down-regulated by SARS-CoV-2 in human A549 cells from GSE154613
Species: Homo sapiens
Database: Enrichr library COVID-19 Related Gene Sets 2021
Study: GSE154613
Set type: gene sets from coronavirus studies: infection signatures, host interactors and screen hits
Resource: https://maayanlab.cloud/covid19/

Genes (416):
ABCA12, ABCC2, ABHD4, ACACB, ACAD8, ACLY, ACTN4, ADAMTS15, ADAMTS6, ADCY1, ADCY9, ADD2, ADRA1B, AFAP1, AGFG2, AGK, AGR2, AHNAK, AHNAK2, AJUBA, AKR1B10, AKR1E2, ALDH3A1, ALDH3A2, ALDH3B1,
ALOX12, ALPK2, ANAPC1, ANKAR, ANKMY1, ANKRD1, ANKRD18A, ANKRD36, ANXA2, AP1M2, AP2M1, APBA1, APBB3, AQP1, ARHGAP11B, ARL17A, ARMC9, ARRB1, ARRB2, ASB9, ATP6V0A1, ATP8B3, AVPI1, AXL, BAAT,
BAMBI, BCAM, BCAS1, BCL2L12, BLTP2, BMP1, BTBD16, BTBD19, C1QTNF6, CACNG4, CACNG8, CAMK1, CAMK2N1, CAV1, CAV2, CBS, CCDC124, CCDC136, CDH17, CDHR5, CDK10, CDR2L, CEL, CEP250, CGN,
CHST3, CIT, CLASRP, CLDN15, CLTCL1, CLU, CNTNAP3B, COBL, COL1A1, COL4A3, COL4A4, COPS7B, CPLX2, CPNE2, CRCP, CRMP1, CTIF, CUL7, CYB5R5, CYFIP2, CYTH2, CYTH3, DCAF11, DCAKD, DCDC2,
DCTN1, DCXR, DDB2, DDX41, DENND3, DGAT2, DHCR24, DIS3L2, DNMT1, DOK4, DOT1L, DPF1, EHD2, EIF5AL1, ELFN2, ELOF1, EMP1, ENPEP, EPB41L1, EPHX2, EPS8L2, ERCC2, ERGIC1, EVC, EYS,
EZR, FAHD2A, FAM13A, FAM228B, FBXO17, FGFR4, FLNA, FLNB, FLRT2, FN3KRP, FOXA2, FRAS1, FRMD3, FYCO1, G6PD, GAB2, GABBR1, GALNT10, GALNT5, GBF1, GIP, GIT2, GLIPR1L2, GLIPR2, GNAT2,
GOLGA8A, GP1BA, GRB7, GREB1, GRHPR, GRIN2B, GRK4, GTF3C1, GUK1, HERC2, HEXIM1, HEXIM2, HIF1AN, HLA-DMB, HOGA1, HOXB13, HPCAL1, HR, HRNR, HTR1D, IFT172, IGFBP2, IGSF9B, IL3RA, IPO9,
IQCE, IQGAP3, IRAK1BP1, ITGA11, ITGB5, ITIH4, IVNS1ABP, JAG2, KANK2, KAT6B, KCNH1, KDM4D, KIAA0513, KIF12, KIF18B, KIFC1, KLC4, KLF7, KLHDC7A, KLHL4, KRT80, KSR2, LAMB2, LASP1, LBH,
LCAT, LDOC1, LENG8, LGR4, LIG1, LIMD1, LMCD1, LMO1, LPIN3, LRIG2, LRTOMT, LSM10, MACF1, MADD, MALL, MAML3, MAP2K6, MAPKBP1, MAPRE2, MATN2, ME3, MICAL1, MINK1, MKI67, MLPH,
MMP24, MMP28, MOB3A, MPDZ, MPRIP, MYADM, MYH9, MYLK, MYO15B, MYO18A, MYO1D, MYOF, MYRF, NBEAL2, NBPF15, NCALD, NCAM1, NCKIPSD, NDRG1, NDST1, NEBL, NEIL1, NEURL2, NF2, NINL,
NISCH, NOL3, NUDT1, NUTF2, OLFML2A, OSBPL10, PABPC1L, PARP6, PC, PCBD1, PCDH9, PCYT1A, PCYT2, PDE1C, PDE6A, PDE8B, PDLIM7, PDXK, PFKFB3, PFN1, PGPEP1, PHF19, PHLDB1, PI4KA, PIGS,
PIGT, PIK3C2B, PKD1L2, PLCD1, PLCD3, PLCD4, PLCE1, PLCXD1, PLCXD3, PLEKHA7, PLEKHH2, PLK1, POFUT3, POLD2, POLE, POLR2J3, POMT2, PPARA, PPP1R3C, PREX1, PRKCA, PROB1, PRPF6, PTCH1, PTCH2,
PTMS, PTPN18, PVRIG, PYGB, RAB11FIP1, RAP1GAP, RASGRF1, RCCD1, RDH5, RHOU, RNASEH1, RNASEH2C, RNF220, RNF40, RPS26, RSPH1, S100A4, S1PR3, SCARA3, SCUBE3, SDCCAG8, SEC14L1, SEMA4G, SERPINE1, SFRP4,
SFXN3, SIDT2, SLC22A5, SLC25A19, SLC25A53, SLC29A1, SLC2A1, SLC5A11, SLFNL1, SMAD7, SMG5, SMG6, SMPD3, SNAP91, SORL1, SOX12, SPATA20, SPDYE5, SPRED3, SPRY2, SPTAN1, SRGAP3, SSBP4, STK32B, SYBU,
SYNE1, SYNJ2, SYNPO, SYT13, SYT15, SYT2, TANGO2, TBCD, TBXAS1, TCF25, TCN2, TESK1, THBS1, THEM6, THRA, TLN2, TMC4, TMEM107, TMEM139, TMEM184A, TMEM221, TMSB4Y, TMT1B, TNFSF15, TNRC6A,
TOM1L2, TPD52L1, TPM2, TRAM2, TRAP1, TRNP1, TSSK3, TSSK4, TTLL3, TUBA4A, TUBG2, TYSND1, UNC93B1, UPK1B, USH1C, USP5, VAMP1, VARS2, VAV3, VCL, VPS13D, VPS26B, WIPF1, XPO7, YPEL1,
ZBTB20, ZNF117, ZNF142, ZNF425, ZNF488, ZNF512B, ZNF532, ZNF608, ZNF618, ZNF713, ZNF726, ZNF738, ZNF789, ZNF862, ZSWIM1, ZZEF1
